Organism: Drosophila melanogaster
Source: UniBind robust binding sites
Method: ChIP-seq peaks with a well-placed motif match, within 500 bases of a transcription start site

Genes with a site, most supported first (179):
CG4297, capt, E23, Acsf2, Trmt6, Ent2, asRNA:CR44996, Agpat2, Acer, rost, numb, Pen, porin, CG18507, esg, INE-1{}2856, BicC, CG45084, CG5953, H{}3367, cass, Polr1D, gammaTub37C, pigeon, CG10165,
CG10462, Nf-YB, barr, lok, INE-1{}4738, tsh, Drat, SLO2, muskelin, CG33792, lncRNA:CR44206, lncRNA:CR44366, BEAF-32, asRNA:CR42254, Dhit, Orai, Jabba, asRNA:CR43964, Jheh3, exu, galla-1, Liprin-gamma, CycB, YME1L, asrij,
GrlHz, CG3386, ebd1, cue, Psa, Pcyt1, Eip63F-1, RhoGEF64C, CG33523, CG14830, CG32373, Idh, smg, CG33947, Ak1, caps, nuf, CG17839, asRNA:CR43971, Agpat4, lncRNA:CR45165, fal, INE-1{}4715, Pdss2, CG7370,
P5CDh1, mub, P5CS, Mes2, mir-9388, FBtr0445496_df_nrg, FBtr0445497_df_nrg, Cerk, lncRNA:CR44103, Dph4, jagn, Sas-4, gfzf, CG14606, alpha-Est10, CG17816, ArgRS-m, hb, CG8112, TMEM216, osk, asRNA:CR44020, CG8301, Phyhd1, PGRP-LB,
CG32473, EMC2B, lncRNA:CR45221, Cr1a{}5739, CG7379, PKD, Vha100-2, FBgn0264751, FBgn0264816, qin, subdued, CG6195, CG31220, 1360{}5722, lbe, loco, wake, CG13639, CG5886, CG14545, tx, amon, NSD, BOD1, Ctl2,
superdeath, rdog, CG32816, MED22, Lztr1, CG43867, CG3021, CG11638, CG32814, baggins{}11, per, dnc, yin, CG6428, asRNA:CR45481, Proc-R, fs(1)M3, Efr, Tirant{}73, Cph, dpr14, spidey, Corp, RpS28b, Gga,
CG45060, CG15312, Ypel, lncRNA:CR43899, Ork1, Amun, wisp, yl, CG14408, CG5004, Fim, CG12991, chas, CG6847, CG43229, Bx, Rip11, RhoGAP18B, Ulp1, CG8051, Grip84, Tao, meso18E, lncRNA:CR44889, lncRNA:CR43838,
Cbs, l(1)G0196, CG17600, lncRNA:CR43962

Transcription factor: ovo
